Disease: Legionnaires' disease
Species: Danio rerio
Database: Alliance of Genome Resources disease annotations
Description: A legionellosis that is characterized by severe form of infection producing pneumonia. Symptoms include fever, chills, and cough.
Identifier: DOID:10457
Synonyms: infection by Legionella pneumophilia; legionella; legionella pneumonia; Legionella pneumophila Infection; Legionella pneumophila Infections; legionnaire's disease
Parent terms: is a legionellosis; is a bacterial pneumonia
Evidence codes: IEA electronic annotation

Associated genes (7):
- ada (adenosine deaminase): marker via orthology, IEA based on ADA (Hsa)
- hbl1 (hexose-binding lectin 1): marker via orthology, IEA based on MBL2 (Hsa)
- hbl2 (hexose-binding lectin 2): marker via orthology, IEA based on MBL2 (Hsa)
- hbl4 (hexose-binding lectin 4): marker via orthology, IEA based on MBL2 (Hsa)
- mbl2 (mannose binding lectin 2): marker via orthology, IEA based on MBL2 (Hsa)
- tlr5a (toll-like receptor 5a): implicated via orthology, IEA based on TLR5 (Hsa)
- tlr5b (toll-like receptor 5b): implicated via orthology, IEA based on TLR5 (Hsa)
